Organism: Homo sapiens
Source: Probes & Drugs

Targets (4):
- ACVR1B (activin A receptor type 1B): inhibitor; biochemical pActivity 6.28
- CSNK1D (casein kinase 1 delta): inhibitor; biochemical pActivity 5.88
- MAPK14 (mitogen-activated protein kinase 14): inhibitor; biochemical pActivity 5.96
- TGFBR1 (transforming growth factor beta receptor 1): inhibitor; biochemical pActivity 5.7

Compound: GW568326X
